Gene list: WDR5B
Species: Homo sapiens
Database: Harmonizome dataset Pathway Commons Protein-Protein Interactions
Description: WD repeat domain 5B. This intronless gene encodes a protein containing several WD40 repeats. WD repeats are approximately 30- to 40-amino acid domains containing several conserved residues, including a trp-asp at the C-terminal end. The encoded protein may mediate protein-protein interactions. [provided by RefSeq, Jul 2008] (NCBI Entrez Gene Database, 54554)
Link: http://www.ncbi.nlm.nih.gov/gene/54554
Set type: interacting protein
Association: protein-protein associations from low-throughput or high-throughput protein-protein interaction data
Measurement: association by data aggregation

Genes (21):
- WDR76 (WD repeat domain 76)
- POC1B (POC1 centriolar protein B)
- SNRNP40 (small nuclear ribonucleoprotein U5 subunit 40)
- GRWD1 (glutamate rich WD repeat containing 1)
- DDB1 (damage specific DNA binding protein 1)
- ATP13A2 (ATPase cation transporting 13A2)
- ASH2L (ASH2 like, histone lysine methyltransferase complex subunit)
- DTL (denticleless E3 ubiquitin protein ligase adapter)
- RBBP5 (RB binding protein 5, histone lysine methyltransferase complex subunit)
- SKIC8 (SKI8 subunit of superkiller complex)
- CUL4B (cullin 4B)
- ONECUT1 (one cut homeobox 1)
- WDR26 (WD repeat domain 26)
- WDR5 (WD repeat domain 5)
- NRF1 (nuclear respiratory factor 1)
- DDB2 (damage specific DNA binding protein 2)
- COP1 (COP1 E3 ubiquitin ligase)
- ESR1 (estrogen receptor 1)
- CUL4A (cullin 4A)
- WDR82 (WD repeat domain 82)
- KMT2D (lysine methyltransferase 2D)
